# regulation of aerobic respiration

Organism: Rattus norvegicus
Source: Gene Ontology annotations
Aspect: biological process
Evidence codes: IEA electronic annotation; IMP mutant phenotype; ISO sequence orthology

Any process that modulates the frequency, rate or extent of aerobic respiration.

Genes annotated directly (3):
- Akt1 (AKT serine/threonine kinase 1): involved in, IMP PMID:24601882
- Arl2 (ARF like GTPase 2): involved in, ISO
- Shmt2 (serine hydroxymethyltransferase 2): involved in, ISO

Genes annotated directly: involved in, IEA; ISO (6):
- Actn3 (actinin alpha 3)
- Cbfa2t3 (CBFA2/RUNX1 partner transcriptional co-repressor 3)
- Ide (insulin degrading enzyme)
- Nop53 (NOP53 ribosome biogenesis factor)
- Trpv4 (transient receptor potential cation channel, subfamily V, member 4)
- Vcp (valosin-containing protein)

Further genes annotated to more specific terms (27):
- Pink1 (PTEN induced kinase 1)
- Sirt3 (sirtuin 3)
- Park7 (Parkinsonism associated deglycase)
- Slc25a23 (solute carrier family 25 member 23)
- Iscu (iron-sulfur cluster assembly enzyme)
- Abcd1 (ATP binding cassette subfamily D member 1)
- Tnf (tumor necrosis factor)
- Atp7a (ATPase copper transporting alpha)
- Fmc1 (formation of mitochondrial complex V assembly factor 1)
- Rhoa (ras homolog family member A)
- Myog (myogenin)
- Coxfa4l2 (cytochrome c oxidase hypoxia associated subunit FA4L2)
- Ppif (peptidylprolyl isomerase F)
- Mlxipl (MLX interacting protein-like)
- Macroh2a1 (macroH2A.1 histone)
- Slc25a33 (solute carrier family 25 member 33)
- Nupr1 (nuclear protein 1, transcriptional regulator)
- Mir210 (microRNA 210)
- Pde2a (phosphodiesterase 2A)
- Apoc3 (apolipoprotein C3)
- Myc (MYC proto-oncogene, bHLH transcription factor)
- Ak4 (adenylate kinase 4)
- Tefm (transcription elongation factor, mitochondrial)
- Tmem135 (transmembrane protein 135)
- Uqcc2 (ubiquinol-cytochrome c reductase complex assembly factor 2)
- Etfrf1 (electron transfer flavoprotein regulatory factor 1)
- Dnajc15 (DnaJ heat shock protein family (Hsp40) member C15)

Identifier: GO:1903715
Parent terms: is a regulation of cellular respiration
Regulates: regulates aerobic respiration
Child terms with annotated genes: regulation of oxidative phosphorylation (28); regulation of mitochondrial electron transport, NADH to ubiquinone (7)
